dolichyl monophosphate biosynthetic process
Candida tropicalis MYA-3404, Gene Ontology annotations

The chemical reactions and pathways resulting in the formation of dolichyl monophosphate, a phosphorylated dolichol derivative.

Identifier: GO:0043048
Synonyms: dolichyl monophosphate anabolism; dolichyl monophosphate biosynthesis; dolichyl monophosphate formation; dolichyl monophosphate synthesis
Parent terms: is a phospholipid biosynthetic process
Aspect: biological process
Evidence codes: IEA electronic annotation

Genes annotated directly (1):
- RER2 (ditrans,polycis-polyprenyl diphosphate synthase): acts upstream of or within, IEA
